Organism: Homo sapiens
Source: Probes & Drugs

Targets (6):
- AMPC: biochemical pActivity 6.2
- KMT2A (lysine methyltransferase 2A): biochemical pActivity 4.6
- MAPT (microtubule associated protein tau): biochemical pActivity 5.45
- MEN1 (menin 1): biochemical pActivity 4.6
- RECQL (RecQ like helicase): biochemical pActivity 4.85
- RORC (RAR related orphan receptor C): biochemical pActivity 5.4

Compound: PD226542
